Organism: Drosophila melanogaster
Source: Alliance of Genome Resources disease annotations
Further genes annotated only to more specific terms: 1775
Evidence codes: IEA electronic annotation

Associated genes (111):
- Ca-alpha1T (Ca[2+]-channel protein alpha[[1]] subunit T): implicated via orthology, IEA based on Cacna1i (Rno)
- Eglp4 (Entomoglyceroporin 4): marker via orthology, IEA based on Aqp4 (Rno)
- 5-HT7 (5-hydroxytryptamine (serotonin) receptor 7): implicated via orthology, IEA based on Htr7 (Rno)
- dlg1 (discs large 1): implicated via orthology, IEA based on Dlg4 (Rno)
- para (paralytic): implicated via orthology, IEA based on Scn10a (Rno)
- if (inflated): implicated via orthology, IEA based on Itga5 (Rno)
- Spn28B (Serpin 28B): marker via orthology, IEA based on Serpinf1 (Rno)
- nAChRalpha5 (nicotinic Acetylcholine Receptor alpha5): implicated via orthology, IEA based on Chrna7 (Rno)
- 5-HT2B (5-hydroxytryptamine (serotonin) receptor 2B): implicated via orthology, IEA based on Htr2a (Rno)
- CG34355 (uncharacterized protein): implicated via orthology, IEA based on THBD (Hsa)
- Shaw (Shaker cognate w): implicated via orthology, IEA based on Kcnc4 (Rno)
- AstC-R2 (Allatostatin C receptor 2): implicated via orthology, IEA based on Oprk1 (Rno) | marker via orthology, IEA based on Oprl1 (Rno)
- Polr3I (RNA polymerase III subunit I): marker via orthology, IEA based on Crcp (Rno)
- nAChRbeta1 (nicotinic Acetylcholine Receptor beta1): implicated via orthology, IEA based on Chrna5 (Rno)
- Spn53F (Serpin 53F): marker via orthology, IEA based on Serpinf1 (Rno)
- nAChRalpha7 (nicotinic Acetylcholine Receptor alpha7): implicated via orthology, IEA based on Chrna7 (Rno)
- Eglp2 (Entomoglyceroporin 2): marker via orthology, IEA based on Aqp4 (Rno)
- Tl (Toll): implicated via orthology, IEA based on TLR4 (Hsa), Tlr2 (Rno), Tlr4 (Rno)
- Eglp1 (Entomoglyceroporin 1): marker via orthology, IEA based on Aqp4 (Rno)
- hop (hopscotch): implicated via orthology, IEA based on Jak2 (Rno) | marker via orthology, IEA based on Jak3 (Rno)
- sima (similar): marker via orthology, IEA based on Hif1a (Rno)
- CG7497 (uncharacterized protein): implicated via orthology, IEA based on Ptger1 (Rno), Ptger2 (Rno), Ptger3 (Rno), Ptger4 (Rno)
- CatB (Catalase B): implicated via orthology, IEA based on Cat (Rno)
- nAChRalpha4 (nicotinic Acetylcholine Receptor alpha4): implicated via orthology, IEA based on Chrna5 (Rno)
- CCKLR-17D3 (Cholecystokinin-like receptor at 17D3): implicated via orthology, IEA based on Cckbr (Rno)
- Atg6 (Autophagy-related 6): marker via orthology, IEA based on Becn1 (Rno)
- tefu (telomere fusion): marker via orthology, IEA based on ATM (Hsa)
- Spn28F (Serpin 28F): marker via orthology, IEA based on Serpinf1 (Rno)
- Adk1 (Adenosine kinase 1): implicated via orthology, IEA based on Adk (Rno)
- Stat92E (Signal-transducer and activator of transcription protein at 92E): implicated via orthology, IEA based on Stat3 (Rno)
- KCNQ (KCNQ potassium channel): marker via orthology, IEA based on Kcnq3 (Rno)
- VGlut (Vesicular glutamate transporter): marker via orthology, IEA based on Slc17a8 (Rno)
- Src42A (Src oncogene at 42A): marker via orthology, IEA based on Src (Rno)
- vn (vein): marker via orthology, IEA based on Nrg1 (Rno)
- tsr (twinstar): marker via orthology, IEA based on Cfl1 (Rno)
- Gabat (gamma-aminobutyric acid transaminase): implicated via orthology, IEA based on Abat (Rno)
- Sin3A (Sin3A): marker via orthology, IEA based on Sin3a (Rno)
- Spn28Da (Serpin 28Da): marker via orthology, IEA based on Serpinf1 (Rno)
- TrpA1 (Transient receptor potential cation channel A1): implicated via orthology, IEA based on Trpa1 (Rno)
- Gad1 (Glutamic acid decarboxylase 1): implicated via orthology, IEA based on GAD1 (Hsa) | marker via orthology, IEA based on Gad1 (Rno)
- Spn42Dc (Serpin 42Dc): marker via orthology, IEA based on Serpinf1 (Rno)
- mys (myospheroid): implicated via orthology, IEA based on Itgb1 (Rno)
- Cat (Catalase): implicated via orthology, IEA based on Cat (Rno)
- CCKLR-17D1 (Cholecystokinin-like receptor at 17D1): implicated via orthology, IEA based on Cckbr (Rno)
- kay (kayak): marker via orthology, IEA based on Fos (Rno)
- nej (nejire): implicated via orthology, IEA based on Ep300 (Rno)
- nAChRalpha6 (nicotinic Acetylcholine Receptor alpha6): implicated via orthology, IEA based on Chrna7 (Rno)
- Gli (Gliotactin): implicated via orthology, IEA based on Nlgn2 (Rno)
- Eph (Eph receptor tyrosine kinase): implicated via orthology, IEA based on Epha4 (Rno)
- Trhn (Tryptophan hydroxylase neuronal): implicated via orthology, IEA based on Tph2 (Rno)
- Drip (drip): marker via orthology, IEA based on Aqp4 (Rno)
- Nlg1 (Neuroligin 1): implicated via orthology, IEA based on Nlgn2 (Rno)
- Octbeta3R (Octopamine beta3 receptor): implicated via orthology, IEA based on Adrb1 (Rno)
- p23 (p23): implicated via orthology, IEA based on Ptges3 (Rno)
- Adk2 (Adenosine kinase 2): implicated via orthology, IEA based on Adk (Rno)
- Marf (Mitochondrial assembly regulatory factor): marker via orthology, IEA based on Mfn2 (Rno)
- AdoR (Adenosine receptor): implicated via orthology, IEA based on Adora1 (Rno)
- Mkp3 (Mitogen-activated protein kinase phosphatase 3): marker via orthology, IEA based on Dusp6 (Rno)
- Octbeta2R (Octopamine beta2 receptor): implicated via orthology, IEA based on Adrb1 (Rno)
- Eglp3 (Entomoglyceroporin 3): marker via orthology, IEA based on Aqp4 (Rno)
- nAChRalpha3 (nicotinic Acetylcholine Receptor alpha3): implicated via orthology, IEA based on Chrna5 (Rno)
- trp (transient receptor potential): implicated via orthology, IEA based on Trpc1 (Rno)
- mts (microtubule star): implicated via orthology, IEA based on Ppp2ca (Rno)
- inaC (inactivation no afterpotential C): implicated via orthology, IEA based on Prkcb (Rno) | marker via orthology, IEA based on PRKCG (Hsa)
- Egfr (Epidermal growth factor receptor): marker via orthology, IEA based on Erbb4 (Rno)
- Dsp1 (Dorsal switch protein 1): marker via orthology, IEA based on Hmgb1 (Rno)
- Nlg2 (Neuroligin 2): implicated via orthology, IEA based on Nlgn2 (Rno)
- knk (knickkopf): implicated via orthology, IEA based on THBD (Hsa)
- ebi (ebi): implicated, CEA (P{lacW}ebi<k16213>) PMID:22666340; CEA (P{GMR-ebi.1-334}unspecified) PMID:22666340; CEC (P{GMR-ebi.1-334}unspecified) PMID:22666340; 1 more
- nAChRbeta2 (nicotinic Acetylcholine Receptor beta2): implicated via orthology, IEA based on Chrna5 (Rno)
- Itpr (Inositol 1,4,5,-trisphosphate receptor): marker via orthology, IEA based on Itpr1 (Rno)
- Spn27A (Serpin 27A): marker via orthology, IEA based on Serpinf1 (Rno)
- nec (necrotic): marker via orthology, IEA based on Serpinf1 (Rno)
- Gprk1 (G protein-coupled receptor kinase 1): marker via orthology, IEA based on Grk2 (Rno) | implicated via orthology, IEA based on Grk2 (Rno)
- Tollo (tollo): implicated via orthology, IEA based on Tlr4 (Rno)
- Spn42Dd (Serpin 42Dd): marker via orthology, IEA based on Serpinf1 (Rno)
- Toll-9 (Toll-9): implicated via orthology, IEA based on Tlr2 (Rno)
- Octalpha2R (alpha2-adrenergic-like octopamine receptor): implicated via orthology, IEA based on Adra2a (Rno), Adra2c (Rno)
- Mnn1 (Menin 1): marker via orthology, IEA based on Men1 (Rno)
- cn (cinnabar): implicated via orthology, IEA based on Kmo (Rno)
- Trpgamma (Transient receptor potential cation channel gamma): implicated via orthology, IEA based on Trpc1 (Rno)
- Spn88Eb (Serpin 88Eb): marker via orthology, IEA based on Serpinf1 (Rno)
- Dop1R2 (Dopamine 1-like receptor 2): marker via orthology, IEA based on Adra1a (Rno)
- Akr1B (Aldo-keto reductase 1B): implicated via orthology, IEA based on Akr1b1 (Rno)
- Shawl (Shaw-like): implicated via orthology, IEA based on Kcnc4 (Rno)
- nAChRalpha1 (nicotinic Acetylcholine Receptor alpha1): implicated via orthology, IEA based on Chrna5 (Rno)
- Tehao (tehao): implicated via orthology, IEA based on TLR4 (Hsa), Tlr2 (Rno), Tlr4 (Rno)
- mew (multiple edematous wings): implicated via orthology, IEA based on Itga3 (Rno)
- mTor (mechanistic Target of rapamycin): implicated via orthology, IEA based on Mtor (Rno)
- Spn47C (Serpin 47C): marker via orthology, IEA based on Serpinf1 (Rno)
- cac (cacophony): implicated via orthology, IEA based on Cacna1b (Rno)
- CG6938 (uncharacterized protein): implicated via orthology, IEA based on Ano3 (Rno)
- Spn38F (Serpin 38F): marker via orthology, IEA based on Serpinf1 (Rno)
- Spn88Ea (Serpin 88Ea): marker via orthology, IEA based on Serpinf1 (Rno)
- CalpA (Calpain-A): implicated via orthology, IEA based on Capn2 (Rno)
- Nlg3 (Neuroligin 3): implicated via orthology, IEA based on Nlgn2 (Rno)
- nAChRalpha2 (nicotinic Acetylcholine Receptor alpha2): implicated via orthology, IEA based on Chrna5 (Rno)
- CalpB (Calpain-B): implicated via orthology, IEA based on Capn2 (Rno)
- Nmdar2 (NMDA receptor 2): implicated via orthology, IEA based on Grin2a (Rno), Grin2b (Rno)
- Spn31A (Serpin 31A): marker via orthology, IEA based on Serpinf1 (Rno)
- nan (nanchung): implicated via orthology, IEA based on Trpv1 (Rno)
- Pkc53E (Protein C kinase 53E): implicated via orthology, IEA based on Prkcb (Rno) | marker via orthology, IEA based on PRKCG (Hsa)
- babo (baboon): implicated via orthology, IEA based on Tgfbr1 (Rno)
- fzo (fuzzy onions): marker via orthology, IEA based on Mfn2 (Rno)
- CaMKII (Calcium/calmodulin-dependent protein kinase II): implicated via orthology, IEA based on Camk2a (Rno)
- Fas3 (Fasciclin 3): implicated via orthology, IEA based on Nectin1 (Rno)
- ItgaPS4 (Integrin alphaPS4 subunit): implicated via orthology, IEA based on Itga1 (Rno)
- Spn55B (Serpin 55B): marker via orthology, IEA based on Serpinf1 (Rno)
- dnc (dunce): marker via orthology, IEA based on Pde4d (Rno)
- Spn43Aa (Serpin 43Aa): marker via orthology, IEA based on Serpinf1 (Rno)
- Nos (Nitric oxide synthase): marker via orthology, IEA based on Nos1 (Rno)

Disease: sensory system disease
A nervous system disease which is located in a part of the nervous system responsible for processing sensory information that consists of sensory receptors, neural pathways, and parts of the brain involved in sensory perception. Commonly recognized sensory systems are those for vision, hearing, somatic sensation (touch), taste and olfaction (smell).
Identifier: DOID:0050155
Synonyms: sensation disorder; Sensation Disorders; Sensory Disorder; Sensory Disorders; sensory system diseases; special senses disorder
Parent terms: is a disease; is a nervous system disease; is a Neurologic Manifestations
Child terms with annotated genes: autoimmune disease of eyes, ear, nose and throat (7); sensory organ benign neoplasm (1); sensory system cancer (16); auditory system disease (340); skin disease (905); mouth disease (345); eye disease (916); Vision Disorders (62); Hearing Disorders (245); Olfaction Disorders (6); Otorhinolaryngologic Diseases (535); Somatosensory Disorders (16)
